Organism: Canis lupus familiaris
Source: Gene Ontology annotations
Aspect: biological process
Evidence codes: IBA biological aspect of ancestor; IEA electronic annotation

Genes annotated directly (3):
- PDE6H (phosphodiesterase 6H): involved in, IBA; IEA
- RLN3 (relaxin 3): involved in, IBA; IEA
- PDE6G (phosphodiesterase 6G): involved in, IBA; IEA

Genes annotated directly: involved in, IEA (4):
C3 GAS2L2 GPER1 PHB1

Further genes annotated to more specific terms (13):
- ACP3 (acid phosphatase 3)
- CAV2 (caveolin 2)
- F2 (coagulation factor II, thrombin)
- GRP (gastrin releasing peptide)
- GSK3A (glycogen synthase kinase 3 alpha)
- LRRK2 (leucine rich repeat kinase 2)
- NECAB2 (N-terminal EF-hand calcium binding protein 2)
- NOS1 (nitric oxide synthase 1)
- PKD2 (polycystin 2, transient receptor potential cation channel)
- POMC (proopiomelanocortin)
- PRMT5 (protein arginine methyltransferase 5)
- RGS2 (regulator of G protein signaling 2)
- VPS35 (VPS35 retromer complex component)

GO term: positive regulation of G protein-coupled receptor signaling pathway
Any process that activates or increases the frequency, rate or extent of G protein-coupled receptor signaling pathway activity.
Identifier: GO:0045745
Synonyms: positive regulation of G protein coupled receptor protein signaling pathway; positive regulation of G protein coupled receptor protein signalling pathway; positive regulation of G-protein coupled receptor protein signaling pathway; positive regulation of G-protein coupled receptor protein signalling pathway; positive regulation of G-protein-coupled receptor protein signaling pathway; positive regulation of G-protein-coupled receptor protein signalling pathway
Parent terms: is a regulation of G protein-coupled receptor signaling pathway; is a positive regulation of signal transduction
Regulates: positively regulates G protein-coupled receptor signaling pathway
Child terms with annotated genes: positive regulation of dopamine receptor signaling pathway (4); positive regulation of adenosine receptor signaling pathway (2); positive regulation of adenylate cyclase-activating adrenergic receptor signaling pathway (1); positive regulation of adenylate cyclase-activating G protein-coupled receptor signaling pathway (3); positive regulation of phospholipase C-activating G protein-coupled receptor signaling pathway (4)
